Enzymatic degradation of Dopamine by monoamine oxidase
Rattus norvegicus, Reactome, Enrichment Map gene sets

Identifier: R-RNO-379398.1
Note: members projected from human orthologs

Genes (2):
- Comt (catechol-O-methyltransferase)
- Maoa (monoamine oxidase A)
